Organism: Homo sapiens
Source: miEAA, miRPathDB GO Biological process mature

microRNAs (4):
- hsa-miR-1246
- hsa-miR-138-5p
- hsa-miR-140-5p
- hsa-miR-29b-3p

microRNA set: cartilage development involved in endochondral bone morphogenesis
